# P9.aa

Organism: Caenorhabditis elegans
Source: WormBase anatomy annotations

post-embryonic cell of pedigree P9.aa

Genes expressed here (2):
- mab-5 (Homeobox protein mab-5): WBPaper00001798
- pag-3 (Zinc finger protein GFI1 homolog pag-3): WBPaper00005229

Identifier: WBbt:0007270
Parent terms: is a post-embryonic cell
